retrograde vesicle-mediated transport, Golgi to endoplasmic reticulum (GO:0006890)
Homo sapiens, miEAA, GO Annotations indirect mature

microRNAs (839):
hsa-miR-1291, hsa-miR-6761-5p, hsa-miR-4685-5p, hsa-miR-6760-5p, hsa-miR-3152-5p, hsa-miR-122-3p, hsa-miR-3160-3p, hsa-miR-548ae-3p, hsa-miR-4537, hsa-miR-194-5p, hsa-miR-4502, hsa-miR-629-5p, hsa-miR-6499-3p, hsa-miR-7160-3p, hsa-miR-6507-3p, hsa-miR-539-5p, hsa-let-7b-5p, hsa-miR-122b-5p, hsa-miR-143-5p, hsa-miR-4659b-5p, hsa-miR-151a-5p, hsa-miR-4507, hsa-miR-548ba, hsa-miR-6858-3p, hsa-miR-1237-3p,
hsa-miR-1184, hsa-miR-3615, hsa-miR-3182, hsa-miR-92a-3p, hsa-miR-142-3p, hsa-miR-3680-3p, hsa-miR-519d-5p, hsa-miR-6758-5p, hsa-miR-4297, hsa-miR-4530, hsa-miR-628-5p, hsa-miR-3170, hsa-miR-28-3p, hsa-miR-10b-3p, hsa-miR-16-5p, hsa-miR-550b-2-5p, hsa-miR-5693, hsa-miR-550a-5p, hsa-miR-3689b-3p, hsa-miR-6129, hsa-miR-128-2-5p, hsa-miR-4776-3p, hsa-miR-32-5p, hsa-miR-3663-5p, hsa-miR-27b-3p,
hsa-miR-1233-3p, hsa-miR-6747-3p, hsa-miR-1-3p, hsa-miR-7110-3p, hsa-miR-6887-3p, hsa-miR-6770-5p, hsa-miR-3941, hsa-miR-1253, hsa-miR-19a-3p, hsa-miR-548ag, hsa-miR-128-1-5p, hsa-miR-18a-3p, hsa-miR-20b-5p, hsa-miR-6884-3p, hsa-miR-3169, hsa-miR-515-5p, hsa-miR-125b-5p, hsa-miR-708-3p, hsa-miR-485-5p, hsa-miR-193b-3p, hsa-miR-1915-3p, hsa-miR-3164, hsa-miR-3657, hsa-miR-497-5p, hsa-miR-222-3p,
hsa-miR-4713-5p, hsa-miR-15b-5p, hsa-miR-374a-5p, hsa-miR-15a-5p, hsa-miR-450a-2-3p, hsa-miR-4797-5p, hsa-miR-1302, hsa-miR-608, hsa-miR-26a-1-3p, hsa-miR-367-3p, hsa-miR-765, hsa-miR-340-3p, hsa-miR-6822-5p, hsa-miR-140-3p, hsa-miR-1266-5p, hsa-miR-1825, hsa-miR-302a-3p, hsa-miR-5584-5p, hsa-miR-3529-3p, hsa-miR-130a-5p, hsa-miR-3613-3p, hsa-miR-4427, hsa-miR-4311, hsa-miR-6814-5p, hsa-miR-2116-3p,
hsa-miR-4260, hsa-miR-654-3p, hsa-miR-1260a, hsa-miR-4652-5p, hsa-miR-130a-3p, hsa-miR-1225-3p, hsa-miR-6125, hsa-miR-520d-3p, hsa-miR-3153, hsa-miR-99a-3p, hsa-miR-6797-5p, hsa-miR-4774-3p, hsa-miR-6165, hsa-miR-6077, hsa-miR-125a-3p, hsa-miR-6847-3p, hsa-miR-4764-5p, hsa-miR-4712-3p, hsa-miR-6859-5p, hsa-miR-1205, hsa-miR-29b-2-5p, hsa-miR-1827, hsa-miR-6808-5p, hsa-miR-488-3p, hsa-miR-6769b-3p,
hsa-miR-4307, hsa-miR-3116, hsa-miR-548az-3p, hsa-miR-338-5p, hsa-miR-1226-3p, hsa-miR-106a-3p, hsa-miR-190a-3p, hsa-miR-215-3p, hsa-miR-6733-5p, hsa-miR-557, hsa-miR-6872-3p, hsa-miR-1324, hsa-miR-6828-5p, hsa-miR-640, hsa-miR-5683, hsa-miR-764, hsa-miR-3123, hsa-miR-451b, hsa-miR-4786-5p, hsa-miR-301b-3p, hsa-miR-1976, hsa-miR-627-3p, hsa-miR-6778-3p, hsa-miR-3065-3p, hsa-miR-550a-3-5p,
hsa-miR-5186, hsa-miR-1227-5p, hsa-miR-526b-5p, hsa-miR-6730-3p, hsa-miR-30c-1-3p, hsa-miR-4438, hsa-miR-562, hsa-miR-20b-3p, hsa-miR-361-5p, hsa-miR-101-3p, hsa-miR-6737-5p, hsa-miR-4432, hsa-miR-887-5p, hsa-miR-8069, hsa-miR-4466, hsa-miR-3165, hsa-miR-155-5p, hsa-miR-1301-3p, hsa-miR-7113-3p, hsa-miR-615-3p, hsa-miR-7847-3p, hsa-miR-8066, hsa-miR-6875-5p, hsa-miR-519e-5p, hsa-miR-4728-5p,
hsa-miR-6851-3p, hsa-miR-6765-5p, hsa-miR-3976, hsa-miR-6789-3p, hsa-miR-3664-3p, hsa-miR-6750-5p, hsa-miR-576-3p, hsa-miR-6739-5p, hsa-miR-1296-5p, hsa-miR-6762-5p, hsa-miR-4271, hsa-miR-320a-3p, hsa-miR-449a, hsa-miR-4677-5p, hsa-miR-4695-3p, hsa-miR-4755-5p, hsa-miR-6880-5p, hsa-miR-7973, hsa-miR-192-5p, hsa-miR-548aj-3p, hsa-miR-6851-5p, hsa-miR-6501-5p, hsa-miR-6130, hsa-miR-10a-5p, hsa-miR-3614-3p,
hsa-miR-7160-5p, hsa-miR-513c-5p, hsa-miR-877-3p, hsa-miR-365a-5p, hsa-miR-30a-5p, hsa-miR-323b-3p, hsa-miR-548x-3p, hsa-miR-570-5p, hsa-miR-519a-3p, hsa-miR-100-5p, hsa-miR-3197, hsa-miR-6780a-5p, hsa-miR-5001-3p, hsa-miR-1197, hsa-miR-510-5p, hsa-miR-548am-3p, hsa-miR-26b-3p, hsa-miR-3143, hsa-miR-4723-3p, hsa-miR-200a-3p, hsa-miR-4770, hsa-miR-122-5p, hsa-miR-6804-5p, hsa-miR-4649-3p, hsa-miR-6500-3p,
hsa-miR-4802-3p, hsa-miR-659-3p, hsa-miR-3928-3p, hsa-miR-449b-5p, hsa-miR-6727-3p, hsa-miR-129-5p, hsa-miR-7151-3p, hsa-miR-3622b-3p, hsa-miR-23a-3p, hsa-miR-20a-5p, hsa-miR-141-3p, hsa-miR-516b-3p, hsa-miR-548z, hsa-miR-450b-5p, hsa-miR-17-3p, hsa-miR-4804-3p, hsa-miR-3926, hsa-miR-4252, hsa-miR-25-3p, hsa-miR-2278, hsa-miR-1228-3p, hsa-miR-3162-3p, hsa-miR-143-3p, hsa-miR-3118, hsa-miR-186-5p,
hsa-miR-5585-3p, hsa-miR-6847-5p, hsa-miR-324-3p, hsa-miR-203a-3p, hsa-let-7b-3p, hsa-miR-548ah-3p, hsa-miR-4710, hsa-miR-195-5p, hsa-miR-5572, hsa-miR-4511, hsa-miR-1273h-5p, hsa-miR-221-3p, hsa-miR-378a-5p, hsa-miR-6802-3p, hsa-miR-770-5p, hsa-miR-922, hsa-miR-4745-3p, hsa-miR-1289, hsa-miR-520f-5p, hsa-miR-493-3p, hsa-miR-199a-5p, hsa-miR-6848-3p, hsa-miR-342-5p, hsa-miR-6804-3p, hsa-miR-218-5p,
hsa-miR-107, hsa-miR-216a-5p, hsa-miR-4279, hsa-miR-8070, hsa-miR-362-3p, hsa-miR-548t-5p, hsa-miR-1183, hsa-miR-2392, hsa-miR-146b-5p, hsa-miR-6741-3p, hsa-miR-6768-5p, hsa-miR-2110, hsa-miR-1283, hsa-miR-766-3p, hsa-miR-548f-3p, hsa-miR-31-5p, hsa-miR-4477a, hsa-miR-191-5p, hsa-miR-513a-5p, hsa-miR-1193, hsa-miR-6773-3p, hsa-miR-548h-3p, hsa-miR-6875-3p, hsa-miR-4663, hsa-miR-4768-5p,
hsa-miR-153-3p, hsa-miR-6845-5p, hsa-miR-3689c, hsa-miR-5698, hsa-miR-6800-5p, hsa-miR-4298, hsa-miR-4531, hsa-miR-185-5p, hsa-miR-4327, hsa-miR-421, hsa-miR-4679, hsa-miR-573, hsa-miR-5700, hsa-miR-3934-5p, hsa-miR-4768-3p, hsa-miR-4659a-5p, hsa-miR-6728-5p, hsa-miR-940, hsa-miR-6812-5p, hsa-miR-6740-5p, hsa-miR-6739-3p, hsa-miR-511-3p, hsa-miR-302d-5p, hsa-miR-6757-5p, hsa-miR-6754-3p,
hsa-miR-4312, hsa-miR-30c-2-3p, hsa-miR-761, hsa-miR-320b, hsa-miR-520c-3p, hsa-miR-151b, hsa-miR-106b-5p, hsa-miR-16-2-3p, hsa-miR-126-5p, hsa-miR-149-5p, hsa-miR-3925-3p, hsa-miR-8060, hsa-miR-548g-3p, hsa-miR-4457, hsa-miR-6821-3p, hsa-miR-6127, hsa-miR-450b-3p, hsa-miR-519c-3p, hsa-miR-106b-3p, hsa-miR-4720-3p, hsa-miR-1236-3p, hsa-miR-520a-3p, hsa-miR-455-3p, hsa-miR-130b-5p, hsa-miR-1267,
hsa-miR-6840-3p, hsa-miR-4725-5p, hsa-miR-150-5p, hsa-miR-4329, hsa-miR-4659a-3p, hsa-miR-6780b-5p, hsa-miR-329-5p, hsa-miR-4668-3p, hsa-miR-373-3p, hsa-miR-4738-3p, hsa-miR-5192, hsa-miR-5696, hsa-miR-549a-3p, hsa-miR-3679-3p, hsa-miR-7977, hsa-miR-3158-5p, hsa-miR-1250-3p, hsa-miR-6820-3p, hsa-miR-944, hsa-miR-5687, hsa-miR-589-5p, hsa-miR-4701-5p, hsa-miR-5586-5p, hsa-miR-3131, hsa-miR-1248,
hsa-miR-500b-3p, hsa-miR-550a-3p, hsa-miR-215-5p, hsa-miR-1245b-3p, hsa-miR-548az-5p, hsa-miR-6809-3p, hsa-miR-6855-5p, hsa-miR-561-3p, hsa-miR-1304-3p, hsa-miR-548c-3p, hsa-miR-6839-3p, hsa-miR-769-5p, hsa-miR-4262, hsa-miR-3609, hsa-miR-514b-5p, hsa-miR-214-3p, hsa-miR-4423-5p, hsa-miR-376a-3p, hsa-miR-138-1-3p, hsa-miR-4517, hsa-miR-6133, hsa-miR-485-3p, hsa-miR-382-3p, hsa-miR-4740-3p, hsa-miR-1252-5p,
hsa-miR-302d-3p, hsa-let-7a-3p, hsa-miR-1233-5p, hsa-miR-744-5p, hsa-miR-548b-3p, hsa-miR-3150b-3p, hsa-miR-548v, hsa-miR-500b-5p, hsa-miR-5571-5p, hsa-miR-96-5p, hsa-miR-7153-5p, hsa-miR-1277-5p, hsa-miR-4273, hsa-miR-449b-3p, hsa-miR-3928-5p, hsa-miR-6890-3p, hsa-miR-1271-3p, hsa-miR-342-3p, hsa-miR-365b-5p, hsa-miR-3126-5p, hsa-miR-6817-3p, hsa-miR-4707-3p, hsa-miR-4999-3p, hsa-miR-6088, hsa-miR-6827-5p,
hsa-miR-4722-3p, hsa-miR-671-3p, hsa-miR-3652, hsa-miR-138-2-3p, hsa-miR-17-5p, hsa-miR-4258, hsa-miR-548e-3p, hsa-let-7f-2-3p, hsa-miR-5089-5p, hsa-miR-23b-3p, hsa-miR-26b-5p, hsa-miR-505-3p, hsa-miR-181a-5p, hsa-miR-329-3p, hsa-miR-758-3p, hsa-miR-6502-3p, hsa-miR-3914, hsa-miR-4700-3p, hsa-miR-4726-5p, hsa-miR-4668-5p, hsa-miR-3916, hsa-miR-1279, hsa-miR-4319, hsa-miR-3117-3p, hsa-miR-4434,
hsa-miR-548d-3p, hsa-miR-578, hsa-miR-450a-1-3p, hsa-miR-4433b-3p, hsa-miR-6825-3p, hsa-miR-6895-5p, hsa-miR-520g-3p, hsa-miR-6775-3p, hsa-miR-432-5p, hsa-miR-4634, hsa-miR-3135b, hsa-miR-4644, hsa-miR-5681a, hsa-miR-1246, hsa-miR-676-5p, hsa-miR-2053, hsa-miR-4694-3p, hsa-miR-128-3p, hsa-miR-647, hsa-miR-4471, hsa-miR-4284, hsa-miR-4424, hsa-miR-1290, hsa-miR-423-3p, hsa-miR-6838-5p,
hsa-miR-6510-5p, hsa-miR-6845-3p, hsa-miR-6764-5p, hsa-miR-22-5p, hsa-miR-548an, hsa-miR-6808-3p, hsa-miR-3199, hsa-miR-6807-5p, hsa-miR-3614-5p, hsa-miR-520b-3p, hsa-miR-6893-5p, hsa-miR-5588-3p, hsa-miR-363-3p, hsa-miR-125a-5p, hsa-miR-491-3p, hsa-miR-6883-3p, hsa-miR-1185-1-3p, hsa-miR-575, hsa-miR-5591-5p, hsa-miR-4733-5p, hsa-miR-3117-5p, hsa-miR-3622a-3p, hsa-miR-6811-3p, hsa-miR-134-5p, hsa-miR-4474-3p,
hsa-miR-200c-5p, hsa-miR-26a-2-3p, hsa-miR-3130-3p, hsa-miR-101-5p, hsa-miR-412-3p, hsa-miR-5588-5p, hsa-miR-576-5p, hsa-miR-500a-5p, hsa-miR-4725-3p, hsa-miR-548ah-5p, hsa-miR-6884-5p, hsa-miR-495-5p, hsa-miR-548ad-3p, hsa-miR-4455, hsa-miR-6837-3p, hsa-miR-6829-3p, hsa-miR-8059, hsa-miR-2276-3p, hsa-miR-4328, hsa-miR-203a-5p, hsa-miR-377-3p, hsa-miR-98-5p, hsa-miR-544a, hsa-miR-3120-5p, hsa-miR-302b-5p,
hsa-miR-4651, hsa-miR-6812-3p, hsa-miR-600, hsa-miR-181d-5p, hsa-miR-6791-3p, hsa-miR-340-5p, hsa-miR-4324, hsa-miR-6788-5p, hsa-miR-604, hsa-miR-302c-5p, hsa-miR-4465, hsa-miR-6074, hsa-miR-6894-5p, hsa-miR-4300, hsa-miR-519d-3p, hsa-miR-4799-3p, hsa-miR-150-3p, hsa-miR-374b-5p, hsa-miR-6857-5p, hsa-miR-6762-3p, hsa-miR-652-3p, hsa-miR-3925-5p, hsa-miR-3121-3p, hsa-miR-372-3p, hsa-miR-34c-5p,
hsa-miR-6867-3p, hsa-miR-301a-3p, hsa-miR-183-5p, hsa-miR-512-5p, hsa-miR-4722-5p, hsa-miR-1260b, hsa-miR-526b-3p, hsa-miR-6079, hsa-miR-205-5p, hsa-miR-338-3p, hsa-miR-3929, hsa-miR-876-5p, hsa-miR-23c, hsa-miR-4666a-3p, hsa-miR-202-5p, hsa-miR-603, hsa-miR-620, hsa-miR-4263, hsa-miR-181c-5p, hsa-miR-2909, hsa-miR-3133, hsa-miR-4638-5p, hsa-miR-4650-5p, hsa-miR-507, hsa-miR-424-5p,
hsa-miR-3064-3p, hsa-miR-1247-3p, hsa-miR-4640-5p, hsa-miR-216b-3p, hsa-miR-33a-3p, hsa-miR-7154-3p, hsa-miR-6511a-5p, hsa-miR-4639-3p, hsa-miR-7156-3p, hsa-miR-665, hsa-miR-4801, hsa-miR-146a-5p, hsa-miR-219b-3p, hsa-miR-3190-3p, hsa-miR-181b-5p, hsa-miR-920, hsa-miR-4469, hsa-miR-1270, hsa-miR-448, hsa-miR-1298-5p, hsa-miR-8485, hsa-let-7e-5p, hsa-miR-6779-5p, hsa-miR-3913-5p, hsa-miR-6731-5p,
hsa-miR-199b-5p, hsa-miR-6778-5p, hsa-miR-4254, hsa-miR-3675-3p, hsa-miR-33a-5p, hsa-let-7f-5p, hsa-miR-1538, hsa-miR-8071, hsa-miR-582-3p, hsa-miR-6751-3p, hsa-miR-5195-5p, hsa-miR-432-3p, hsa-miR-5697, hsa-miR-516a-3p, hsa-miR-548j-3p, hsa-miR-30b-3p, hsa-miR-4789-5p, hsa-miR-519b-3p, hsa-miR-6868-5p, hsa-miR-3927-5p, hsa-miR-6090, hsa-miR-8085, hsa-miR-30c-5p, hsa-miR-8083, hsa-miR-103a-3p,
hsa-miR-3166, hsa-miR-3151-5p, hsa-miR-4669, hsa-miR-195-3p, hsa-miR-6892-3p, hsa-miR-153-5p, hsa-miR-4796-3p, hsa-miR-2114-5p, hsa-miR-4664-5p, hsa-miR-6827-3p, hsa-miR-1910-3p, hsa-miR-3913-3p, hsa-miR-597-3p, hsa-miR-4778-5p, hsa-miR-382-5p, hsa-miR-486-3p, hsa-miR-4510, hsa-miR-6819-5p, hsa-miR-5006-3p, hsa-miR-302e, hsa-miR-4759, hsa-miR-4775, hsa-miR-520d-5p, hsa-miR-6515-3p, hsa-miR-769-3p,
hsa-miR-92b-3p, hsa-miR-4518, hsa-miR-423-5p, hsa-miR-548aq-3p, hsa-miR-4512, hsa-miR-3689d, hsa-miR-106a-5p, hsa-miR-8052, hsa-miR-214-5p, hsa-miR-3156-3p, hsa-miR-548ar-3p, hsa-miR-6786-5p, hsa-miR-590-3p, hsa-miR-6514-3p, hsa-miR-300, hsa-miR-548a-3p, hsa-miR-5703, hsa-miR-6879-3p, hsa-miR-6833-3p, hsa-miR-4433a-3p, hsa-miR-98-3p, hsa-miR-1296-3p, hsa-miR-548s, hsa-miR-34a-5p, hsa-miR-484,
hsa-miR-510-3p, hsa-miR-3125, hsa-miR-4275, hsa-miR-548ac, hsa-miR-5580-3p, hsa-miR-6821-5p, hsa-miR-6844, hsa-miR-376b-3p, hsa-miR-367-5p, hsa-miR-660-3p, hsa-miR-6889-3p, hsa-let-7a-5p, hsa-miR-6715b-3p, hsa-miR-6758-3p, hsa-miR-5582-5p, hsa-miR-520e-3p, hsa-miR-127-5p, hsa-miR-335-5p, hsa-miR-1199-5p, hsa-miR-548o-3p, hsa-miR-4478, hsa-miR-1323, hsa-miR-5590-5p, hsa-miR-6515-5p, hsa-miR-1292-3p,
hsa-miR-548bb-3p, hsa-miR-4795-5p, hsa-miR-1229-3p, hsa-miR-375-3p, hsa-miR-532-3p, hsa-miR-376a-5p, hsa-miR-1185-2-3p, hsa-miR-124-3p, hsa-miR-1256, hsa-miR-8062, hsa-miR-4699-5p, hsa-miR-4501, hsa-miR-625-3p, hsa-miR-6883-5p, hsa-miR-4783-3p, hsa-miR-939-5p, hsa-miR-454-3p, hsa-miR-646, hsa-miR-4744, hsa-miR-7-5p, hsa-miR-6765-3p, hsa-miR-4803, hsa-miR-7156-5p, hsa-miR-744-3p, hsa-miR-302b-3p,
hsa-miR-7854-3p, hsa-miR-539-3p, hsa-miR-766-5p, hsa-miR-149-3p, hsa-miR-4430, hsa-miR-513b-3p, hsa-miR-3944-5p, hsa-miR-4676-5p, hsa-miR-6873-3p, hsa-miR-675-5p, hsa-miR-4784, hsa-miR-6504-3p, hsa-miR-3666, hsa-miR-6834-5p, hsa-miR-27a-3p, hsa-miR-4692, hsa-miR-5009-3p, hsa-miR-26a-5p, hsa-miR-9-5p, hsa-miR-9500, hsa-miR-381-3p, hsa-miR-3664-5p, hsa-miR-4514, hsa-miR-24-3p, hsa-miR-6856-5p,
hsa-miR-2116-5p, hsa-miR-6843-3p, hsa-miR-548ai, hsa-miR-564, hsa-miR-4672, hsa-miR-337-3p, hsa-miR-4635, hsa-miR-6810-5p, hsa-miR-4308, hsa-miR-4778-3p, hsa-miR-4330, hsa-miR-5047, hsa-miR-144-3p, hsa-miR-1249-5p, hsa-miR-328-3p, hsa-miR-6796-3p, hsa-miR-4516, hsa-miR-184, hsa-miR-302f, hsa-miR-3194-3p, hsa-miR-4708-5p, hsa-miR-611, hsa-miR-6513-3p, hsa-miR-5011-5p, hsa-miR-21-5p,
hsa-miR-6799-5p, hsa-miR-6785-5p, hsa-miR-7162-5p, hsa-miR-3183, hsa-let-7f-1-3p, hsa-miR-3167, hsa-miR-34c-3p, hsa-miR-4720-5p, hsa-miR-4306, hsa-miR-3940-5p, hsa-miR-362-5p, hsa-miR-130b-3p, hsa-miR-4659b-3p, hsa-miR-5690, hsa-miR-1297, hsa-miR-4496, hsa-miR-3122, hsa-miR-224-5p, hsa-miR-6747-5p, hsa-miR-642a-5p, hsa-miR-4726-3p, hsa-miR-3163, hsa-miR-6131, hsa-miR-6837-5p, hsa-miR-99a-5p,
hsa-miR-302c-3p, hsa-miR-7106-5p, hsa-miR-648, hsa-miR-452-3p, hsa-miR-3616-5p, hsa-miR-524-5p, hsa-miR-3619-5p, hsa-miR-324-5p, hsa-miR-4677-3p, hsa-miR-5581-5p, hsa-miR-504-3p, hsa-miR-891a-3p, hsa-miR-4731-3p, hsa-miR-4446-5p, hsa-miR-6771-3p, hsa-miR-3140-5p, hsa-miR-671-5p, hsa-miR-6726-5p, hsa-miR-3190-5p, hsa-miR-4746-3p, hsa-miR-490-3p, hsa-miR-6806-3p, hsa-miR-93-5p, hsa-miR-548au-3p, hsa-miR-4295,
hsa-miR-5579-5p, hsa-miR-6513-5p, hsa-miR-6790-3p, hsa-miR-4777-3p, hsa-miR-331-3p, hsa-miR-1295b-3p, hsa-miR-92a-1-5p, hsa-miR-1288-5p, hsa-miR-1307-3p, hsa-miR-4795-3p, hsa-miR-5197-3p, hsa-miR-135a-3p, hsa-miR-3689a-3p, hsa-miR-520h
